microRNA set: mir-1249
Species: Sus scrofa
Database: miEAA, miRBase Family precursor

microRNAs (2):
- ssc-mir-1249-1
- ssc-mir-1249-2
